normal valine import
Schizosaccharomyces pombe, PomBase single-locus phenotype annotations

A cellular process phenotype observed in the vegetative growth phase of the life cycle in which valine import into the cell is normal (i.e. indistinguishable from wild type).

Identifier: FYPO:0001597
Synonyms: normal L-valine import; normal L-valine import across plasma membrane; normal valine import during vegetative growth; normal valine import into cell; normal valine uptake
Parent terms: is a normal amino acid import

Genes whose perturbation gives this phenotype (1):
- avt5 (vacuolar amino acid transmembrane transporter Avt5): avt5delta (deletion, Substance quantification) PMID:20388511
